GO term: hydroxymethylglutaryl-CoA hydrolase activity
Species: Homo sapiens
Database: Gene Ontology annotations
Description: Catalysis of the reaction: (S)-3-hydroxy-3-methylglutaryl-CoA + H2O = 3-hydroxy-3-methylglutarate + CoA + H+.
Identifier: GO:0047994
Parent terms: is a acyl-CoA hydrolase activity
Aspect: molecular function
Evidence codes: IEA electronic annotation; ISS sequence or structural similarity

Genes annotated directly (1):
- ACOT8 (acyl-CoA thioesterase 8): enables, IEA; ISS
